# vestibulocochlear nerve development

Organism: Homo sapiens
Source: Harmonizome dataset GO Biological Process Annotations 2025
Set type: biological process
Association: gene-biological process associations from curated gene annotations
Measurement: association by literature curation

The process whose specific outcome is the progression of the vestibulocochlear nerve over time, from its formation to the mature structure. This sensory nerve innervates the membranous labyrinth of the inner ear. The vestibular branch innervates the vestibular apparatus that senses head position changes relative to gravity. The auditory branch innervates the cochlear duct, which is connected to the three bony ossicles which transduce sound waves into fluid movement in the cochlea. (Gene Ontology, GO_0021562)

Genes (1):
- CHRNB2 (cholinergic receptor nicotinic beta 2 subunit)

Link: http://amigo.geneontology.org/amigo/term/GO:0021562
